Set: negative regulation of tumor necrosis factor-mediated signaling pathway
Species: Homo sapiens
Database: Harmonizome dataset GO Biological Process Annotations 2023
Description: Any process that decreases the rate or extent of the tumor necrosis factor-mediated signaling pathway. The tumor necrosis factor-mediated signaling pathway is the series of molecular signals generated as a consequence of tumor necrosis factor binding to a cell surface receptor. (Gene Ontology, GO_0010804)
Link: http://amigo.geneontology.org/amigo/term/GO_0010804
Set type: biological process
Association: gene-biological process associations from curated gene annotations
Measurement: association by literature curation

Genes (22):
ADIPOQ, APOA1, BIRC7, CARD16, CARD8, CCDC3, F2RL1, GAS6, GPS2, GSTP1, H2BC11, NAIP, NLRP2B, PELI3, PPP2CB, PTPN2, PYDC1, PYDC2, RFFL, TRAIP, XIAP, ZNF675
